microRNA set: Itpa
Species: Mus musculus
Database: miEAA, miRTarBase mature

microRNAs (2):
mmu-miR-149-5p, mmu-miR-30e-5p
